Transcription factor: WRKY65 (AT1G29280) (part 2 of 3)
Species: Arabidopsis thaliana
Database: AGRIS AtRegNet

DAP-seq targets, PMID 27203113, continued:
AT1G61830, AT3G17560, AT3G01030, AT2G17556, AT3G63480, NDB3, PPa6, MOM, RHL2, KAN3, AT1G68440, AT2G18115, AT1G13310, AT5G46910, AT2G40400, TLP1, CBP60G, CPK29, AT1G51270, HSK, PEN3, CYCD3;3, AT3G30582, POK1, AT5G67290,
AT3G28350, AT1G66345, AT3G42796, RPT2a, AT5G36293, AT5G61890, DOGT1, AT3G30714, AT3G51890, FRU, AT1G78170, IIL1, PGSIP3, PIR121, AT1G03830, AT1G65090, AT5G02950, AT1G70720, AT3G47030, GSTU5, CYP82F1, PKp3, GR-RBP5, NRT1.1, AT5G62580,
CYP707A3, AT1G06840, AT3G48180, AT1G69526, AT1G77746, MYB120, AT4G01610, AT1G10455, AT5G37470, AT5G58410, ATP-PRT1, D2HGDH, FEY, MYB66, TIM10, PER4, AT5G52690, AT1G70505, NHL25, AT5G04120, PAL1, AT1G54926, ZAT, AT1G66090, PRS3,
AT4G15715, RCD1, WRKY35, AT3G49930, ERO2, AT2G45220, AT5G48440, ATG18H, Cand6, APRL5, AT1G73440, SULTR3;2, AT2G42480, AT1G53635, AT3G14240, AT2G04680, AT1G31300, ALPHA DOX2, AT5G10010, AT3G51660, AT2G48030, AT1G45242, AT3G58420, AT4G01170, ABI3,
AT1G12180, AT1G73920, NAC025, AT4G00090, AT2G29810, AT5G66675, AT1G58055, RAC6, AT3G22510, MIR860, AT5G32450, AT4G04090, AT4G39838, BRG3, RGP3, AT1G51970, AT5G62350, MPK11, MGT5, AT4G22980, AT4G31136, AT1G12760, AT1G69070, ESK1, AT1G28850,
BRM, AT3G28430, MIR391, MIR319a, AT1G21300, ABI4, AT3G58530, PLL3, AT3G18940, AT5G48780, TEM1, AT4G28440, AT1G65481, AT2G21380, NIC1, AT1G47810, CSLG1, CEV1, PP2-B6, AT5G62140, HSD3, AT5G04830, HON5, SCL3, BFT,
AT2G23820, UCH1, AT5G36860, AT2G28940, AT5G07960, NDPK1, AT3G20270, AT5G08580, AT2G43120, AT1G20970, AT3G12370, AT2G30850, NOV, AT5G54620, AT5G55430, AT1G01570, AT5G59350, AT3G04500, RGP1, MIPS3, AT1G64680, GMII, CENP-C, AT3G57320, AT1G22570,
AT3G03680, AT2G24130, AT1G77520, GRF4, RABH1d, P4H5, AT5G10150, AT3G04140, AT1G23840, AT1G03210, AT2G43890, scpl14, IQD22, AT1G23170, AT4G16230, AT3G13650, HCF107, EIF4B1, AT1G33610, TRE1, AT2G07687, AT5G65380, AT5G05025, AT2G31390, AT2G39540,
TT8, ZW18, AT4G16470, AT5G46510, AT5G04730, AT5G64550, TIL1, AT5G11830, CBL7, AT1G22800, RABA6b, AT4G23510, AT5G11220, EIN2, AT1G69900, FAS2, TBL6, CAD6, IAMT1, HDH, GLU1, ATG8H, AT1G55440, AT5G54170, AT3G28510,
AT3G50160, AT1G16480, PAH2, AT4G35670, AT4G04440, PRMT7, AT5G24600, AT5G25102, AT4G20510, RING1B, AT2G15670, AT3G46875, AT1G23201, AT1G35333, SWI3C, GPX3, AT1G69790, LHCB4.3, AT1G53345, APM1, IAA30, AT2G47720, CRU2, AT3G29260, WRKY22,
RVE8, CYP705A1, AT1G06420, KUP9, AT3G23960, RPS4, AT3G44093, GDPD5, AT5G59770, AT4G14990, B160, AT3G43402, PKDM7D, AT1G29530, AT3G03070, AT1G61550, ILA, AT2G27540, AT1G48640, AT3G45030, AT4G24530, AT1G47570, ASY2, UGP1, AT1G15772,
ILR2, AT1G09390, AT3G55940, AAP4, AT1G24068, WRKY7, EP1, AT5G15400, IPT5, AT1G64760, CCR2, AT1G24267, AT5G43100, SPHK1, ERG28, AT1G03440, AT5G23510, AT1G63230, EMB2423, AT5G21080, AT2G32000, AT1G56480, PK1, AT3G19400, RAPTOR1,
AT3G50120, FLA5, AT1G75000, AT5G22315, CAM2, AT1G06540, AT3G08910, AVA-P2, ARC5, AT4G09300, AT5G25100, OEP80, RGXT2, ACA9, 3BETAHSD/D1, PHT1;3, AT5G63620, AT5G59990, HB26, TT10, RABA6a, AT1G68935, ULP1A, AT2G30190, AT3G61950,
AT5G23413, AFB3, AT3G13020, TRFL10, IPT8, ATNTH1, AT1G20740, AT1G79130, ABCG40, GSTU22, CIPK15, AT4G27740, SULTR3;1, AT3G22060, IDL2, AT2G34580, COPT6, PEPR1, CYP82C2, TOC64-III, AT2G41000, AAE18, AT5G14860, WRKY42, AT1G43810,
AT1G15060, TIL, AT2G31290, AT5G01200, AT1G70160, SYP73, AT2G03900, AT4G29270, AT3G43315, AT3G58610, AT3G31051, DAR6, PnsL1, EPF1, CRK31, RBOHD, AT5G04760, AT5G13030, AT3G29120, PTAC16, AT2G06280, MUR4, AT2G43850, XYLT, AT1G38065,
AT5G29030, AT2G28625, AT5G12300, AT5G52050, AT3G50340, AT4G27640, AT3G23040, AT3G17460, EMB2768, IAA14, AT1G65500, AT2G41950, EXPB4, AT2G34950, AT5G44090, MAKR1, GSTU15, EDA4, AT2G30650, LCR38, AT3G51670, AT1G29290, AT3G61763, AT5G36260, AT4G19920,
CAS1, AT5G36930, AGL23, RLP35, SHV3, AT4G12090, 5PTase14, AT3G04220, AT1G10050, FBA7, AT4G18425, AT5G01950, MEE55, TY1, AT1G33440, AT3G28923, OPT8, LCR63, emb2410, TIP2, SBT4.12, AT1G29320, AT5G38440, 5PTase12, AT1G45229,
AT3G47100, LCR43, GAMMA-ADAPTIN 1, WEB1, AT5G58520, AT3G17490, ORP2A, AT5G46960, ACS7, FIP1[V], LCR84, AT5G46260, AT1G11930, AT4G35070, AT1G76892, AT2G01680, GH3.17, AT4G08555, AT5G62865, AT3G49630, AT5G26220, AT3G09320, AT1G76970, AT5G59260, AT1G52130,
AT5G35760, NOP56, MUM2, AT5G58740, AT2G33000, AT1G12890, AT2G32450, SELT, AT3G54750, AT3G63095, AT4G35240, AT2G16592, AT5G59640, emb2386, SLD1, AT2G04580, MAG2, AT2G46150, AT3G24570, BSL1, AT5G03490, DAR3, AT2G14635, AT1G27180, AT2G24240,
AT3G19615, AT2G29010, AT4G11550, BUD2, AT1G50750, VMA10, NRS/ER, AT2G13690, AT3G13760, CSLA02, CYP705A33, AT1G71520, AT3G05440, SCRL9, FACE2, AT3G59320, BOP2, TRX-M4, AT1G02020, AT5G44375, ROPGEF12, AT2G37820, BCAT3, ILR3, RTL1,
FLS4, SYP42, LAC17, AT3G61310, AT2G40260, AT5G24040, AT3G45330, AT3G07820, AT5G28696, AT5G35540, AT1G18335, AT5G35607, AT4G32440, AT1G05550, AT1G65490, ACR6, AT1G28900, AT2G23690, AT5G46950, AT5G54300, SIP2;1, AT2G44820, AT2G34400, GL22, FUS3,
AOC3, MGT4, CDS2, AT3G32195, CYSC1, AT4G11393, PUB22, AT3G03920, AT2G01008, LHT7, AT5G33382, MYB84, BGLU46, GUS1, NAKR2, CYP704A2, NDL1, AT3G54530, AT2G36650, MIR399a, ARF19, AT2G35859, ERD10, AT5G48175, CSLC6,
FRB1, AT4G11540, AT1G30540, PSK3, AT4G23970, AT2G32170, BBX30, WAVH2, AT2G30985, RAB1A, AT2G04930, AT5G18840, AT1G25510, AT3G24518, AT5G09760, AT3G50850, AT3G42645, AT1G07175, FIP2, AT5G35602, AT3G25099, AT5G56975, CYCD3;2, RLP13, AT3G58520,
AT3G46600, AT3G58060, CAD1, AT1G61420, AT3G49560, MEF3, ATSAC1B, AT4G00300, NCED2, CPFTSY, AT3G43522, AT3G48490, AT2G28605, LBD9, AT3G09720, ACS1, AT3G53590, VP2, AT3G45690, MIR395f, AT2G18070, ATR2, AT1G63570, AFB5, NRPB12,
AT4G06744, AT5G51510, ABC1, AT5G45960, SNRK2.3, AT2G16595, AT5G14030, RLP53, AT5G41612, CIPK5, AT4G11230, PRL, AT1G23350, UVI4-LIKE, NAC1, NUDX27, AT3G61389, AT1G52910, AT1G65690, AT5G18900, AT3G50610, AT2G24700, GCS1, KNAT5, AT3G23570,
MRD1, AAE7, CINV1, LGT9, AAP1, LCR39, AT1G44050, AT1G62660, EML4, AT3G52800, NTMC2T4, AT3G16565, CIPK21, AT3G29635, AT5G28515, ENODL9, AT1G54820, AT5G49170, AT5G59650, AT4G27190, AT3G07450, AT2G41342, AT3G02840, AT1G21330, AT5G44568,
AT1G69100, AT5G41330, JAZ1, AT2G13940, AT4G28260, AT1G05220, AT2G20760, AT4G06503, AT5G20860, PIRL1, AT4G16235, AT2G19130, HR3, UBA 2, SULTR2;1, AT1G05950, AT3G05320, NTT1, STH, AT2G34315, IQD6, NIP6;1, AT5G41170, CYP78A5, AT5G43410,
UGT78D3, AT3G27570, TT2, RPSAb, HAT2, PGAZAT, SAMC1, AT3G50040, AT1G22060, AT1G06550, ARF1, AT1G53200, PUR ALPHA-1, AT5G66330, AT5G18500, AT1G11060, CYP71B26, AT2G43210, AZG2, AT3G52527, AT5G10800, AT4G20080, MYB21, LUT2, MEKK3,
AT5G39030, AT4G12870, RFI2, PMAT2, AT5G17540, GLU2, GT72B1, AT4G02420, AT4G34480, AT1G44740, URH1, AT4G13500, PRP39, AT5G35777, AT3G60710, AT1G77040, AT1G16660, emb1997, AT1G71070, AT2G02550, AT3G14740, AT5G67630, AT1G19020, AT1G77765, AT5G44875,
PTB1, AT1G74280, GPAT1, SPA3, AT3G10950, AT1G02670, SERK4, AT1G35340, AGP4, AT3G52535, IBS1, AT4G15775, AT3G29140, SECE1, CPC, AT2G23330, AT4G16980, AT1G30730, FQR1, AT1G54750, AT4G00005, AT1G54217, AT3G51540, RLP38, AT5G61560,
AT3G50370, CNGC3, USPL1, FAB1D, AT3G28950, MUG5, AT5G61550, XBAT34, GXMT1, AT2G39518, UMAMIT42, AT1G44760, AT2G38250, AT4G06750, LCR12, AT3G22100, ZIP9, GYRB2, EXO70H1, HKT1, AT5G61140, emb1027, AT5G67510, AT5G28928, AT4G32990,
AT2G21120, PROT2, AT2G28540, AT3G46280, AT4G03130, sks4, RLP2, AT5G10504, CSLA11, PAT1, AT2G33390, AT5G22560, MED6, PRXR1, AT1G33811, AT1G29179, AT2G22510, AT1G16670, SQD2, AFP3, AT5G23650, AT3G04732, AT2G25720, AT5G19175, AT5G49470,
PARG2, AT1G68735, delta-ADR, SCRL12, AT5G45440, AT3G07150, MEE57, AT1G56460, WAT1, AT1G80133, AAT1, TAF6B, AT1G24733, TCP4, PGSIP2, DRT101, AT4G11945, AT3G25400, AT1G02360, AT1G54240, AT4G22870, AT1G36070, TPR3, CINV2, AT4G19095,
AT5G27700, TZP, AT4G20006, AT1G50910, HDG11, MYB4, ZAC, LARP1a, GA3OX3, RHS8, AT3G24180, AT5G20940, AT4G08160, FRO3, AT1G19830, AT2G06025, ABCB24, AT5G41110, AT4G13320, AT4G26710, FBH1, PTAC13, AT3G14260, AT3G43850, FAR1,
AT2G11522, AT5G52030, AT3G45851, AT3G27200, NPR1, APR1, AT5G49430, SHN2, ESP, AT3G44610, AT1G25460, AT1G50510, CYP705A23, AGP22, AT3G20610, THH1, AT5G38370, ABCG25, AT5G65560, PRE5, AT3G10250, AT5G19680, CSN5B, AT2G28690, PDE327,
AT5G14980, AT1G28870, TIFY8, AT3G58940, APK2B, MIR157a, CYP71B32, AT5G45670, AT5G52552, AT4G12410, AT5G49680, NOF1, AT1G60900, AT5G25020, AT1G69860, AT1G44020, RHC1A, AT1G69660, EMB2744, RRTF1, SUO, AT3G08750, AT3G13880, AT4G30400, ATSYTF,
DWF4, AT4G21902, UCP3, AT5G28894, AT5G04390, TET7, AT2G39420, SCE1, AT4G38060, PSBY, AT1G27110, UVH3, AT2G40925, ABCG5, AT5G26700, AT3G25630, AT4G22960, CAN, AT4G37483, AT3G48205, UGT84A4, AT4G04730, AT3G09030, AT1G38140, CAX5,
AT1G71290, AT1G76770, SBT5.4, XIB, AT5G23212, LCR36, AT3G03500, NF-YA1, AT5G08090, AT4G14460, AT1G35115, MKK8, PDC3, AT1G52800, AT3G51940, RNEE/G, AT5G57790, AT5G38310, AT3G27250, AT3G50210, AT1G05370, IDH-IV, AT2G30060, PGP1, AIRP2,
RLP44, EIN3, PUB26, WIH3, AT3G12502, AT4G16162, AT2G38550, AT4G04990, AT4G08460, DUF7, BZIP27, BSK1, AT1G72130, PLL4, AT3G04130, AT1G11360, AT1G77780, RNR1, AT3G44060, AT5G07340, PI4K GAMMA 1, CLPB4, AT1G11670, AT1G23037, PYL3,
AT5G54400, AT1G62075, AT5G20670, OXA1L, BARD1, TOC64-V, CKX2, AT2G18690, PSBX, SBT4.13, AT3G12950, AT3G17365, MYB41, AT4G33590, AT5G41660, AT1G10000, AT3G18930, AT4G16355, AT2G36330, CYP71B2, XTH15, AT3G01360, AT2G24750, UBC33, AT4G06585,
AGO5, AT1G28250, AT5G03320, AT5G25070, XPO1A, AT2G36040, AACT1, AT1G72700, AT1G01390, WRKY9, AT4G17140, SPL1, SYP121, AT1G12380, ABCB4, AT4G00990, LHT1, AT5G08460, AT4G24290, AT2G05260, MYB30, PPI2, AT2G34000, FMO GS-OX4, AT2G27660,
AT1G52320, AT3G49960, AT5G55350, AT3G62200, MLO12, ABR1, AT4G16563, SOL1, AT4G12650, AT4G24550, LOG8, AT1G79570, FUC1, AT2G47150, AT4G27120, HDA7, AT5G10970, CYP716A2, AT1G30690, IGMT2, CLV1, WOL, AT3G10880, AT3G43420, AT3G45443,
AT5G54050, HAT22, RIN4, AT3G13898, AIL6, AT4G35710, AT2G22030, AT1G17400, RBP31, AT1G77420, AT2G19806, AT1G20270, AT2G21550, AT3G52500, AT4G04745, AT4G01860, URED, AT2G15100, IQD18, ASML2, CML37, WAK2, RKP, CLT1, LAZ1,
AT5G06990, AT5G04780, ARI9, AT5G41685, AT1G33320, AT3G44280, AT4G05250, AT3G15935, LDOX, AT3G51370, CAP1, ECA2, AT3G21540, AT3G13950, EXO70B1, NAC032, AT1G52200, AT4G01880, TPP2, AT4G40065, BGLU17, EXT3, AT2G15840, AT2G22802, AT5G08540,
AT1G10530, AT1G71090, OXS2, AT3G45935, RABE1c, RPP8, UNE17, SHI, GATA5, AT2G05030, AT1G50180, AT1G33340, DCP2, AT2G36560, AT1G74290, AT2G31860, AT5G64880, AT1G04490, MBD9, AT2G40020, AT2G34150, AT1G02610, BT1, AT4G33700, AT3G13882,
RPS6, IWS1, AT3G18280, MYBL2, AT2G44770, AT1G46552, AT2G43690, AT1G78850, HAE, AT5G61880, AT1G33430, AT4G02650, CER3, AMP1, NCED6, AT4G29590, AT1G67340, AT2G16895, AT1G42350, AT2G46535, AT4G10220, ACHT5, AT3G25610, AT1G21490, EMB1674,
AT1G26660, AT2G20562, SZF1, AT4G26660, SKdZeta, AT4G33985, BBD1, PHT4;1, CRCK3, UBC5, GRIK2, AT1G02810, AT2G28270, AT5G39770, AT1G51620, SAG20, RAV2, AT1G52530, RLP32, DRM2, AT4G19160, YAB3, AT1G48953, AT1G72200, AT1G75490,
SEC1B, AT1G74820, AT4G09120, AT4G10930, ATRER1C1, AT1G02270, AT5G10110, AT2G08986, AT5G40590, AT1G04625, AT4G36660, AT2G15780, AT5G59070, PIE1, AT1G70990, AT3G15430, CID9, AT1G23330, MAP3KA, AT1G26690, AT1G48210, AT1G13485, AT2G46940, AT5G48770, AT3G62422,
AT3G61810, RPA1A, AT1G05250, AT4G23760, CMT1, HMGB6, AT4G17910, AT1G11240, AT1G06170, AT5G65370, AT1G25400, ARR4, RTFL4, AT3G53190, PMP, AT3G18170, UMAMIT24, AT1G23530, AT4G32390, GLR3.3, AT5G20370, AT1G29730, AT5G28253, TWD1, AT1G52810,
AT4G21445, AT2G25910, AT1G71300, IPT1, AT5G14360, AT3G44400, BZIP53, AT2G38823, NodGS, WRKY40, EB1C, STZ, AT2G14590, PGR5, AT3G02315, AT1G45688, AT1G12990, SYP112, AT3G16330, PDLP2, AT2G17150, AT1G17230, AT3G45242, IDD4, CES,
AT3G33187, AT3G01730, AT5G05720, FRD3, AT1G60380, DLAH, AT5G10890, ACT8, AT3G20760, ATCSLC08, RLP36, AT5G10310, CNGC14, AT1G11440, AT3G30715, RPM1, AT5G36937, AT1G05380, AT1G01100, SDG2, AT1G32970, AT5G22270, AT5G13340, AT3G19430, AT1G72880,
AT4G36750, RMR1, RHM3, AT3G09080, CRK23, WHY1, MAP1B, AT5G37130, MYC4, AT2G25520, ABCC4, Hop1, CRF2, BRCA1, CPK9, CYP705A20, AT1G67690, AT4G07720, AT1G55690, AT5G51580, SULTR1;2, AT5G26330, AT5G46560, HCF136, AT2G32291,
AT5G54760, AT5G42840, AT4G10507, AT3G46730, AT1G53330, AT5G17340, AT5G06220, AT5G05070, AT1G05020, AT1G19210, CDEF1, PP2-A14, AT3G19790, AT1G15670, SAPX, PSB29, AT1G55450, AT5G10605, AT1G24210, AT3G27997, AT4G17100, AT4G22640, AT5G31702, AT4G18250, SYP125,
AT4G23000, AT2G20453, AT1G26100, AT4G03920, AT4G27850, AT3G27321, AT5G06370, FANCM, PIRL6, AT3G49340, PUP15, AGP2, BOR1, MIZ1, AT1G30870, CYP705A18, MAKR3, AT4G30060, AT4G33440, AT1G14730, AT4G25692, AT2G02795, AT3G59310, AT1G06000, NDT2,
AT3G60920, ACDO1, AT1G30320, AT1G16930, AT4G36500, AT2G10330, YUC9, HEMG2, AT5G11350, AT1G17940, ECIP1, AT5G44585, AT3G28490, AT5G24180, AT4G20040, AIR3, AT3G63240, GATL3, AT4G24175, APC7, AT1G28327, AT5G48680, AT2G04260, WRKY30, SPPL3,
AT5G06750, AT1G77270, BXL2, AT5G02240, AT1G04501, AT1G10417, AT1G34050, AT1G22330, WTF1, AT5G13590, AT3G32023, AT4G16670, AT3G18779, RLP37, AT5G10410, AT4G03380, AT5G51520, AT1G19485, REP, AT1G30780, AT2G11600, AT4G06474, 4CL3, AT5G45690, ATK5,
CYP81D5, RIF10, THO7, AT1G10652, AT1G76290, AT1G05577, AT3G13594, AT2G31710, AT1G73350, FMO GS-OX5, AT5G05330, AT5G56745, AT5G31804, AT1G30757, AT1G11740, ICE1, AT1G66480, NAC101, AT1G68630, RLP6, ZFP1, EXT4, AT2G37890, ANAC026, AT3G15518,
ATAUX2-11, AT5G55100, MAX2, AT5G60350, AT3G50665, AT5G22620, ABCB12, AT2G36630, CB5-A, BZIP28, QSOX1, GL3, MYB107, CPK5, FPA, AT5G11027, AT2G39270, AT1G48090, AT4G23540, AT2G23360, AT2G25210, ty2, AT1G74640, AT2G21190, RBL,
AT5G48540, AT3G59052, AT3G60540, AT2G43590, AT3G13610, AT2G37510, DJ1D, RHS14, AT3G30733, AT1G59835, AT2G24255, AT5G25440, AT3G02360, AT1G02490, AT5G64600, AT1G58070, MAP70-3, AT1G74120, RAV1, AT4G19970, AT2G43150, PAP3, AT5G42420, AT2G47550, MYB25,
AT3G47590, CHI, LUL3, AT5G14700, AT4G12010, AT5G10210, AT5G23160, LUP2, CRK8, TOPP1, JAZ3, AT4G19530, AT4G15150, AT4G13200, RALFL22, AT4G12423, AT3G50990, NRT1:2, AT2G25300, AT5G60530, AT1G09880, AT3G01720, SGT1B, AT2G18010, AT4G25020,
AT2G12170, AT3G22415, AT1G30750, RS41, NUDT18, PDIL1-3, UBC10, OWL1, IRX14, AT5G09876, AT1G05575, AT1G62410, AT4G04200, AT5G43030, ATMIN7, AT5G64830, SNX2b, AT1G72120, MEE44, AT4G33830, AT2G39920, NUDX19, AT1G20490, AT2G26970, AT2G33900,
AT4G03816, AT3G60440, APX6, ATK1, AT4G34420, AT5G62610, AT1G80930, AT5G37750, MAML-4, AT5G24690, WRKY55, AT4G28940, AT1G62550, AT3G05727, AT4G16810, AT1G61270, COBL1, AT1G48980, CYP718, AT5G38275, SPS1F, HB18, AT4G27840, GPAT7, AT3G57960,
AT2G27389, AT2G15650, AT3G62220, AT3G41761, AT3G03000, RHF2A, AT3G12910, AT2G18480, BHLH101, AT2G28590, SCPL15, CYP81K2, AT3G55960, AT1G03670, AT1G77650, AT4G01890, DOX1, PDF1.5, PME38, AT1G46192, AT5G65340, AT5G03705, DGAT3, CLE1, ABCC3,
RBP47C', AT3G55790, AT2G41178, AT2G31810, TAT7, AT2G02630, AT3G60700, AT2G16250, AT2G22942, AT4G12750, ATG3, AT2G45670, AT4G27020, WOX1, HA7, NUDT3, AT2G18110, AT1G76360, AT4G32640, AT1G57720, AT5G62760, CHR1, AT1G23560, AT4G34170, AT5G12323,
BRU6, TRZ4, SNF4, AT2G36930, CHR5, AT4G19870, AT3G21965, AT4G25610, AT1G15790, AT1G76780, HXK1, AT5G25800, AT5G10460, AT5G11940, AT2G47390, AT5G35736, AT1G70380, RRA3, SEF, AT5G38610, SULTR4;1, AT1G68940, AT3G59610, AT3G26440, AT3G60410,
AT3G26770, AT4G00356, AT5G45700, DCP5, AT3G30740, AT2G40920, AT5G18360, AT3G33058, GRF3, AT4G08340, AT4G28420, AT3G09510, AT5G64120, AT4G00165, AT1G64330, AT2G32315, HAC4, AT4G28900, HB24, AT2G02620, AT3G49950, AT2G37910, AT5G44660, AT2G43140, AT1G17540,
AT3G09000, LOG4, AT4G07806, CIPK1, HEMA2, KCS12, AT2G19060, AT1G09360, AT1G34570, AMT1;3, AT4G09840, AT1G36060, AT1G29740, EC1.4, WRKY19, AT4G39970, SPX4, AMY2, AT2G28450, AT2G05910, AT4G09875, AT1G76520, AT3G48745, BIA1, FAS4,
AT3G63380, AT3G20975, AT2G30150, RHD1, AT5G28288, AT3G11680, AT4G05170, AT2G15555, AT4G26210, RHA1, AT3G07200, AT2G44390, PHR1, AT5G22280, AT5G62720, CSLD3, AT2G45020, AT1G71691, JAL34, AT3G04360, AT2G18420, AT4G01328, AT2G01370, ATVPS33, AT2G33855,
HCF164, AT5G38810, AT3G19010, AT5G24220, AT1G36970, AT5G21050, AT5G09880, AT5G34854, CASP4, AT5G28010, AT4G23950, AT1G68390, AT3G56300, SIEL, AT4G12050, AT3G46930, AT5G60320, AT5G67340, AT4G25160, AT4G06710, FAMT, KCS20, AT4G18900, CYP86A7, AT3G30705,
AT3G52900, AT3G12000, AT5G57535, AT1G20816, AT2G35945, UMAMIT15, HMGB2, RR10, AT2G29600, AT1G13820, AT3G53040, AT1G04540, AT2G07880, DGK2, TTN7, GH9B17, AT4G39280, DOF4.7, SMT2, AT5G22460, AT1G35200, AT1G70450, SMC3, HWI1, AT1G05700,
PP2-B15, AT2G16190, AT2G40600, AT3G15160, PIRL8, AT1G69450, AT5G16170, AT3G62990, AT4G14600, AT2G23960, NAK, AT2G02700, AT5G06660, CPK22, AT3G15534, CSLD4, SR1, GTB1, UBQ7, BGAL16, AT3G47090, AT1G70970, UVH6, CLPP4, AT4G37250,
AT2G24165, HCEF1, MYB11, AT5G65180, AT3G21980, CYP83A1, AT4G24710, AT5G41740, AT2G19730, AT3G44326, EMB2786, ANAC087, PUB15, YSL7, CDS1, AT1G62290, AT2G33793, HA1, PUCHI, AT1G52710, MIR405a, AT2G40113, PSY1R, CYP706A7, PSAT1,
BETA-VPE, WRKY33, AT2G25280, GLR2.3, ACX3, AT3G07870, AT1G77280, AT4G31410, AT3G53250, AT1G14710, NLP7, AT2G05800, MLO15, AT5G52670, PIN3, AT1G21920, ARAD2, AT1G77530, GRP17, AT5G49920, RFO1, AT5G22400, HB17, WRKY62, LYM2,
AT1G34060, AT3G22920, AT2G04865, EP3, HR2, OVA6, LAF3, PEPKR1, HA2, AT4G24750, AT2G03110, AT1G77220, scpl26, AT3G23160, AT3G14830, AT1G35430, VTC5, CES101, AT1G01453, RR24, AT2G40630, CRK34, AT1G72190, PPC3, AT2G32110,
AT4G28990, AT1G68620, DOT3, LOV1, ERS1, UBP11, ARR3, MC6, AT5G49525, AT5G23760, AT1G55100, NRPE5, AT2G42110, PEX5, AT1G05170, AT2G07740, MLO14, PUP8, AT5G05570, AT1G28375, GRIK1, LINC1, scpl29, AT1G52950, AT5G09430,
AT1G26940, AT5G42220, AT1G09995, RAN1, SLK1, AT5G02890, LBD1, AT1G14340, PRPL35, MYB16, MUG7, AT3G06750, SDG16, CYP705A24, AT1G75590, AT4G23520, AT1G31840, AT5G22700, AT3G01960, AT3G24530, AT1G35537, MS2, AT1G02575, XTH2, AT1G27330,
AT5G05310, ABCB26, CYP82C4, AT1G33020, AT3G22250, TRX5, REF4, AT1G47370, RGL2, APRR4, AT1G18210, AT3G50130, AT4G33910, AT1G05140, AT5G10745, AT5G23890, AT1G53660, AT5G51680, ERF53, CIPK12, AT1G30550, AT5G19230, MAPKKK16, AT4G22190, AT4G15270,
TET13, AT1G76920, MYB4R1, PMEPCRF, ALAAT2, AT3G32975, AT4G25320, AT1G63600, AT1G28720, CPISCA, AT1G36441, AT2G34380, UGT84A1, AT2G47630, AT3G16175, MLO3, AT1G73850, AT1G59740, AT4G24840, AT1G57650, TAFII59, ATCHX13, ABCG42, YUC3, AT1G71250,
AT4G20430, STN7, UGT71D1, PA200, ATHAL3B, AT1G76660, HAT3, FZR2, AT2G19160, AT3G46190, UGT72E3, AT5G07315, MYB63, AT4G19460, AT5G01110, AT3G61410, APPR6, AVA-P4, AT3G29690, AT5G11850, AT2G33690, UGD2, AT4G39270, AGL105, AT3G50835,
RD26, AT5G52815, AT2G45030, AT1G52110, GATA6, MIR829, NAC053, AT3G12955, AT3G15640, AT1G31175, ABCG22, AT2G27770, SYP111, AT5G43770, AT3G07900, AT4G17660, AT3G52470, AT3G45638, AT1G01471, VHA-A, AT1G47860, ADR1, AT3G13228, AT2G43450, IAA10,
AT1G62920, AT3G46420, MIR157c, NAC052, AT1G63860, MKK4, AT2G15765, GRP14, TMAC2, AT5G55510, CAX4, PLC9, AT4G24920, AT2G19220, NRPB4, AT4G15053, AGO9, AT5G13917, AT3G23530, ALG12, AT3G46700, CER7, AT3G55590, AT5G45510, HO3,
AT3G12880, VTE1, WRKY49, AT1G71200, AT5G27900, D27, AT3G60286, AT5G44910, CSLE1, AT2G01790, AT1G28970, AT5G53260, AT3G04600, AT4G07825, ICK3, AT4G19520, ACA10, AT4G16195, AT5G26805, AHG2, ATPXG2, PIF4, NAC020, AT2G32030, HDA9,
SPHK2, AT1G36650, OPR2, AT1G56140, AT1G50340, FP3, GLR2, HYP1, AT2G24890, NRPD1A, AT2G27630, AT1G18270, MAMI, CP1, AT3G16280, TIR1, AT3G10185, XRCC4, DRP3B, HMGB3, AT5G54860, BPM1, CLE12, AT3G52170, TTL3,
SUVR2, AT1G09250, COW1, CKX3, AT5G46900, AT5G36925, AT4G15960, AT1G07160, SPS2, AT1G67480, ACX1, AT4G32120, AT5G44920, AT5G51300, AT5G14720, IDH1, DPA, AT3G59940, AT1G60180, AT2G27980, FUT5, AT2G25355, AT1G43580, TET14, CUC2,
AT5G27220, AT4G33040, IRE1A, ICR1, AT1G76330, AT3G45256, EXPA4, AT1G55270, AT4G26940, AT2G19440, GSTF7, MYB51, AT5G24230, AT4G02370, AT5G52840, PRR5, AT5G52410, AT1G49000, AT3G15960, TBL42, AT1G65720, ACS6, AT1G59850, AT1G64385, BIG,
PRP4, AT5G44894, DRM3, AT2G13975, AT2G02210, AT2G28710, ICK6, PAB2, AT3G32896, AT2G26450, AT4G38250, IDL1, AT5G38500, UGP2, AT2G17990, AT4G08145, AT1G68180, AT5G39990, AT5G65620, LCR29, GDU2, AS2, AT1G59880, AT4G02360, AT4G06632,
PWD, TBL31, AT4G20920, AT5G02530, AT5G23850, AT1G05291, AT2G29250, RLP4, CYP86A2, AT5G65533, BEN1, CYP71B30P, AT2G22380, AT1G69160, AT3G20530, AT2G04500, MUM4, AT1G53366, GAMMA-TIP, AT3G47010, AT3G60647, AT4G39830, GSTU9, CYP705A27, AT2G26240,
NIP5;1, emb1513, AT3G20640, IQD26, AT2G23530, PHYC, AT2G17930, CHX17, AT1G22190, AT3G32925, TTR1, AT4G31875, AT1G61490, AT3G07090, AT2G26380, AT1G32160, AT1G70750, AT1G12030, GH9B6, PSY1, AT1G48220, PD1, ATHXK4, NIT2, ABCF4,
AT5G37980, UGT74F1, AT4G24130, AT2G39950, AT3G15710, ZIP10, AT3G16940, AT1G31760, TRN1, AT3G07274, AT3G50650, emb2170, AT2G32520, SRO1, BSK9, CAT1, AT4G02190, TPS04, MSH1, AT5G25860, AT5G26250, AT5G01610, AT3G06437, FH4, AT3G62180,
AT3G46850, AT1G09060, AT1G67050, scpl50, AT5G28491, RLP5, AT5G41890, AT1G23830, AT5G02550, UGT76E1, ATI1, AT2G46910, AT5G54750, VSR6, P4H2, AT2G35850, AGD1, AT1G31220, PP2-A8, AT5G67050, AT2G23210, XTH17, AT4G04296, AT2G13830, NVL,
AT1G78420, AT4G23915, AT5G25415, AT3G30200, AT3G47050, AT1G69430, AT2G23710, scpl1, AT1G49100, RL2, PPC4, AT2G31670, ACA.l, AT1G52780, AT1G54955, AT4G01670, AT2G46690, VIK, AT5G27495, AT3G22430, AT5G46325, AT3G57020, AT2G33845, AT3G60690, AT5G16900,
AT1G23100, AT5G23380, CR4, SHS1, GTC2, VRN5, AT3G58210, AT1G19860, AT3G25960, CAD9, BRIZ1, AT5G46295, OSB3, FRO1, AT3G12850, WAKL10, IAA8, AT2G45610, AT4G36210, ALG3, AT3G42722, ACO2, AT5G27705, AT3G17225, AT1G26410,
AT3G27110, ERD2, AT5G08480, ATB' GAMMA, AT4G12060, AT4G32970, AT2G31820, GSR 1, AT1G45207, AT2G19146, AT5G37210, CIP4.1, GLR2.5, AKN2, AT3G43980, AT1G45832, AT2G13851, PLDALPHA2, AT2G20330, AT1G67430, LGT8, AT5G25750, SUVH3, AT1G70770, ELF5A-3,
AT1G57840, LCR31, AT2G38870, AT4G19370, CARB, QRT2, MYB99, AT3G55070, SMAP1, AT1G16800, IGMT5, AT3G33130, AT4G13330, ATGSTF13, AT3G16510, CSLB01, AT3G61980, AT5G44400, AT5G43211, AT2G01410, AT3G47000, PAD3, ANT, CLC-D, MORF4,
AT3G17770, AT1G36445, ATGLR1.2, HB-3, AT5G01890, AT1G74870, AT3G46340, AT4G02940, AT2G06770, AT3G59150, AT5G42430, AT3G17710, AT5G62130, AT5G56452, AT3G11310, AT1G67270, AT1G55550, BPEp, AT1G67310, AT3G47110, AT3G42550, AT5G11140, AT5G47980, CLA1, CYP81D7,
AT4G05018, AT1G35350, AT5G64790, IDL5, AT4G11860, AT3G48960, HSF3, AT3G02790, AT5G52530, AT2G27080, AT5G26360, PGIP1, AT1G35330, VPS35B, CYP77A6, LPR1, AT3G59455, AT5G25422, AT5G32628, AT2G43760, p24delta5, AT3G59230, AT1G13670, AT5G51130, CYP96A15,
MPPBETA, LPR2, PMH2, AT5G14020, BTS, AT3G48480, AT3G29785, AT5G27970, TEJ, AT1G14240, AT5G17090, AT4G01210, AT2G22220, LTI78, AT3G48020, AT4G25740, AT4G12490, MMZ2, NAS1, GATA14, AT3G09490, AT5G51830, ORP4A, VAMP727, AT2G37320
